Disease: arthrogryposis multiplex congenita-5
Species: Xenopus laevis
Database: Alliance of Genome Resources disease annotations
Description: An arthrogryposis multiplex congenita that has material basis in homozygous or compound heterozygous mutation in the TOR1A gene on chromosome 9q34.
Identifier: DOID:0080981
Synonyms: AMC5
Parent terms: is a arthrogryposis multiplex congenita
Evidence codes: IEA electronic annotation

Associated genes (2):
- tor1a.L (torsin family 1, member A (torsin A) L homeolog): implicated via orthology, IEA based on TOR1A (Hsa)
- tor1a.S (torsin family 1, member A (torsin A) S homeolog): implicated via orthology, IEA based on TOR1A (Hsa)
